GO term: eukaryotic 43S preinitiation complex
Species: Candida albicans SC5314
Database: Gene Ontology annotations
Description: A protein complex composed of the 40S ribosomal subunit plus eIF1, eIF1A, eIF3, eIF5, and eIF2-GTP-bound methionyl-initiator methionine tRNA.
Identifier: GO:0016282
Synonyms: eukaryotic 43S pre-initiation complex
Parent terms: is a cytosolic translation preinitiation complex
Aspect: cellular component
Evidence codes: IBA biological aspect of ancestor; IEA electronic annotation

Genes annotated directly (2):
- CAALFM_C307420WA (uncharacterized protein): part of, IEA; IBA
- SUI1 (translation initiation factor eIF1): part of, IBA

Genes annotated directly: part of, IEA (7):
ARC1, CAALFM_C502660CA, NIP1, PRT1, RPG1A, TIF34, TIF35
